Organism: Rattus norvegicus
Source: Gene Ontology annotations
Aspect: biological process
Evidence codes: IEA electronic annotation; IMP mutant phenotype; ISO sequence orthology; ISS sequence or structural similarity

Genes annotated directly (8):
- Crhr2 (corticotropin releasing hormone receptor 2): involved in, IEA
- Drd2 (dopamine receptor D2): involved in, IEA
- Ffar2 (free fatty acid receptor 2): involved in, ISS; IEA; ISO
- Ffar3 (free fatty acid receptor 3): involved in, ISS; ISO
- Hmga2 (high mobility group AT-hook 2): acts upstream of or within, ISO
- Il10 (interleukin 10): involved in, IMP PMID:29084866
- Il10ra (interleukin 10 receptor subunit alpha): involved in, IMP PMID:29084866
- Tp53 (tumor protein p53): involved in, ISO

Further genes annotated to more specific terms (268):
Aacs, Abat, Abca12, Abcc8, Abcg1, Acsl4, Acvr1c, Adcy5, Adcy8, Adcyap1, Adra2a, Agt, Aimp1, Aldoa, Alox5, Anxa5, Arhgef7, Arrb1, Atg7, Avpr1a, Bad, Baiap3, Birc5, Blk, Bmal1,
Bmp8a, Brsk2, C1qtnf12, C2cd2l, Cacna1c, Cacna1d, Cacna1e, Cacna2d1, Cacng4, Camk2n1, Camp, Capn10, Cartpt, Cask, Casr, Cckar, Cckbr, Ccl5, Ccn3, Cd38, Cdk16, Cela2a, Chd7, Chga, Clock,
Cnr1, Cpt1a, Crh, Crhbp, Crhr1, Doc2b, Dynll1, Ecrg4, Efna5, Egfr, Eipr1, Ensa, Eny2, Epha5, Fam3d, Ffar1, Ffar4, Fga, Fgb, Fgg, Fkbp1b, Foxa2, Foxo1, Fto, Gabbr1,
Gal, Gcg, Gck, Ghrh, Ghrhr, Ghrl, Ghsr, Gip, Gipr, Gja1, Glp1r, Glrx, Glud1, Glul, Gnao1, Gnas, Gnaz, Gper1, Gpld1, Gpr27, Gpr39, Gpr68, Gprc6a, Grp, Hadh,
Hcfc1, Hdac1, Hfe, Hif1a, Hmgcr, Hmgn3, Hnf1a, Hnf4a, Htr2c, Ifng, Il1b, Il6, Ildr1, Inhbb, Irs1, Irs2, Isl1, Itsn1, Jagn1, Jak2, Kalrn, Kcnb1, Kcnj11, Kcnk16, Kcnq1,
Kif5b, Kiss1, Klf7, Lep, Lepr, Lif, Lrp1, Lrp5, Lrrc8a, Madd, Map4k4, Mcu, Midn, Mir130a, Mir200a, Mir410, Mir7b, Mlxipl, Mpc2, Mrgpre, Mtnr1a, Mtnr1b, Mup4l1, Myh9, Myrip,
Myt1, Nadk, Ncoa6, Ndufaf2, Neurod1, Nkx6-1, Nlgn2, Nmu, Nmur1, Nnat, Nos1, Nos2, Npff, Npy, Nr0b2, Nr1d1, Nr1h4, Nrxn1, Nucb2, Oga, Osbp, Oxct1, Oxct2a, Pask, Pax8,
Pck2, Pde1c, Pde3b, Pde4c, Pde8b, Pdx1, Per2, Pex5l, Pfkfb1, Pfkl, Pfkm, Pick1, Pim3, Piwil4, Pla2g6, Ppard, Pparg, Ppp3ca, Ppp3cb, Ppp3cc, Prkce, Prkd1, Prkn, Psmd9, Ptbp1,
Ptger3, Ptger4, Ptpmt1, Ptpn11, Rab8b, Rac1, Rasl10b, Rbp4, Rest, Rfx3, Rfx6, Rph3al, Rptor, RT1-Db1, Sct, Selenot, Serp1, Sidt2, Sirt1, Sirt3, Sirt4, Sirt6, Slc16a1, Slc25a12, Slc25a22,
Slc2a2, Slc30a8, Slc8b1, Slc9b2, Snap25, Sox4, Spink1, Srebf1, Sri, Srrm3, Sstr1, Sstr2, Sstr3, Sstr5, Stx4, Stxbp4, Stxbp5l, Sybu, Syt7, Syt9, Sytl4, Tardbp, Tbc1d1, Tcf7l2, Tfap2b,
Tfr2, Tgs1, Tiam1, Tm7sf3, Tnf, Tnfsf11, Trh, Trpa1, Trpm2, Trpm4, Trpm5, Ucn, Ucn3, Ucp2, Uqcc2, Uts2, Vsnl1, Zbed6

GO term: regulation of peptide hormone secretion
Any process that modulates the rate, frequency, or extent of the regulated release of a peptide hormone from secretory granules.
Identifier: GO:0090276
Parent terms: is a regulation of peptide secretion; is a regulation of hormone secretion
Regulates: regulates peptide hormone secretion
Child terms with annotated genes: regulation of corticotropin-releasing hormone secretion (3); regulation of insulin secretion (221); regulation of corticotropin secretion (11); regulation of growth hormone secretion (23); regulation of glucagon secretion (12); regulation of somatostatin secretion (10); positive regulation of peptide hormone secretion (155); negative regulation of peptide hormone secretion (77); regulation of calcitonin secretion (2); regulation of substance P secretion (2); regulation of thyroid-stimulating hormone secretion (2)
